Set: PMC6478549 F1
Species: Homo sapiens
Database: Enrichr library PFOCR Pathways 2023
Study: PMC6478549
Set type: genes read from a pathway figure of a published paper
Resource: https://pfocr.wikipathways.org/

Genes (9):
AIP, PHGDH, PFKFB3, PSPH, G6PD, F2, PSAT1, G6PDX, GLS
